Relations of Homo sapiens ENO1 in curated interaction databases, through Pathway Commons

ENO1 interacts with AAR2 (BioGRID) [PMID 28515276]; AARS1 (BioGRID) [PMID 22658674]; ABAT (BioGRID) [PMID 26344197]; ABI2 (BioGRID) [PMID 22658674]; ACAA1 (BioGRID) [PMID 31536960]; ACAA2 (BioGRID) [PMID 26344197]; ACACA (BioGRID) [PMID 22658674]; ACE2 (BioGRID) [PMID 36057605, 36584595]; ACHE (IntAct) [PMID 18194455]; ACO1 (BioGRID) [PMID 22658674]; ACO2 (BioGRID) [PMID 31536960]; ACTB (IntAct) [PMID 15047060]; ACTR3B (BioGRID) [PMID 35271311]; ADAR (IntAct) [PMID 22810585]; AGR2 (BioGRID) [PMID 30575818, 31436131]; AGRN (BioGRID) [PMID 29872149]; AGTPBP1 (IntAct/BioGRID/HPRD) [PMID 16713569]; AHSA1 (BioGRID) [PMID 26693507]; AIMP2 (BioGRID) [PMID 35546148]; AK4 (BioGRID) [PMID 31536960]; AKR1B1 (BioGRID) [PMID 26344197]; AKR1B15 (BioGRID) [PMID 26344197]; AKT1 (BioGRID) [PMID 16027165, 34335983]; AKTIP (BioGRID) [PMID 27512140]; ALDH4A1 (BioGRID) [PMID 26344197].
ENO1 interacts with ALDOA (IntAct/BioGRID) [PMID 23414517, 26344197]; AMBP (BioGRID) [PMID 21988832]; ANKRD40 (BioGRID) [PMID 22658674]; ANXA1 (IntAct/BioGRID) [PMID 15047060, 22658674]; ANXA2 (IntAct) [PMID 15047060]; ANXA6 (IntAct) [PMID 15047060]; AR (BioGRID) [PMID 32814769]; ARAF (BioGRID) [PMID 29777862]; ARCN1 (BioGRID) [PMID 31536960]; ARHGAP24 (BioGRID) [PMID 36168627]; ARID1B (IntAct/BioGRID) [PMID 23414517]; ARMC5 (BioGRID) [PMID 35687106]; ARPC4 (BioGRID) [PMID 22658674]; ASCC3 (BioGRID) [PMID 22658674]; ASS1 (BioGRID) [PMID 35831314]; ASXL1 (BioGRID) [PMID 32683582, 36180891]; ASXL2 (BioGRID) [PMID 36180891]; ASXL3 (BioGRID) [PMID 36180891]; ATF1 (BioGRID) [PMID 25192599]; ATF2 (IntAct/BioGRID) [PMID 22304920]; ATG16L1 (BioGRID) [PMID 30196744]; ATOH1 (BioGRID) [PMID 27542412]; ATP5F1A (IntAct) [PMID 15047060]; ATP5PF (BioGRID) [PMID 22658674, 26344197]; ATP6AP2 (IntAct/BioGRID) [PMID 26496610].
ENO1 interacts with ATXN3 (BioGRID) [PMID 30455355]; BAG3 (BioGRID) [PMID 35066290]; BAP1 (BioGRID) [PMID 35446349]; BCAP31 (BioGRID) [PMID 22658674]; BCL6 (IntAct/BioGRID) [PMID 23414517]; BHLHE40 (IntAct/BioGRID) [PMID 21988832]; BIN1 (BioGRID) [PMID 22658674]; BIRC3 (BioGRID) [PMID 30948266]; BRCA1 (BioGRID) [PMID 22990118, 26831064]; BRD4 (BioGRID) [PMID 31239290]; BRD7 (BioGRID) [PMID 30940648]; BTF3 (BioGRID) [PMID 33644029]; BTRC (BioGRID) [PMID 22658674, 36199071]; C1orf198 (BioGRID) [PMID 31536960]; C8orf33 (BioGRID) [PMID 22658674]; CA2 (BioGRID) [PMID 35831314]; CALM1 (BioGRID) [PMID 24981860]; CALM2 (BioGRID) [PMID 24981860]; CALM3 (BioGRID) [PMID 24981860]; CALR (BioGRID) [PMID 26344197]; CAND1 (IntAct/BioGRID) [PMID 21145461]; CAT (BioGRID) [PMID 22658674, 26344197]; CBL (BioGRID) [PMID 36470425]; CBX5 (IntAct/BioGRID) [PMID 23414517]; CCDC65 (BioGRID) [PMID 34335983].
ENO1 interacts with CCDC8 (BioGRID) [PMID 24711643]; CCNF (BioGRID) [PMID 33729478, 36114006]; CCT7 (BioGRID) [PMID 22658674]; CD4 (IntAct/BioGRID) [PMID 15047060]; CD44 (BioGRID) [PMID 34373756]; CDC27 (BioGRID) [PMID 32152539]; CDC42SE1 (BioGRID) [PMID 22658674]; CDC73 (BioGRID) [PMID 27462432]; CDH1 (BioGRID) [PMID 25468996]; CDK2 (BioGRID) [PMID 21319273]; CEP192 (BioGRID) [PMID 22658674]; CEP250 (BioGRID) [PMID 22658674]; CFL1 (BioGRID) [PMID 26344197]; CFTR (IntAct/BioGRID) [PMID 26618866, 29924966, 31324722, 36012204]; CHD3 (BioGRID) [PMID 22658674]; CHD4 (BioGRID) [PMID 28977666]; CHEK2 (IntAct/BioGRID) [PMID 25640309]; CHMP4C (BioGRID) [PMID 31586073]; CKB (BioGRID) [PMID 24981860]; CLIC1 (BioGRID) [PMID 31536960]; CLIC4 (BioGRID) [PMID 31536960]; CLK1 (BioGRID) [PMID 26167880]; CLTCL1 (BioGRID) [PMID 22658674]; COL14A1 (IntAct/BioGRID) [PMID 23414517]; COLEC10 (HPRD) [PMID 16236267].
ENO1 interacts with COPB1 (BioGRID) [PMID 22658674]; COPS5 (IntAct/BioGRID) [PMID 21145461]; CPSF7 (BioGRID) [PMID 22658674]; CPT1A (BioGRID) [PMID 22658674]; CRLF1 (BioGRID) [PMID 22658674]; CTBP1 (IntAct) [PMID 31041561]; CUL1 (IntAct/BioGRID) [PMID 21145461]; CUL2 (IntAct/BioGRID) [PMID 21145461]; CUL3 (IntAct/BioGRID) [PMID 21145461, 35563538]; CUL4A (IntAct/BioGRID) [PMID 21145461]; CUL4B (IntAct/BioGRID) [PMID 21145461]; CUL5 (IntAct/BioGRID) [PMID 21145461]; CUL7 (BioGRID) [PMID 24711643]; CYB5B (BioGRID) [PMID 22658674]; CYB5R3 (BioGRID) [PMID 22658674]; CYLD (BioGRID) [PMID 31067453]; CYSLTR2 (IntAct/BioGRID) [PMID 28298427]; DCLK2 (BioGRID) [PMID 22658674]; DCPS (BioGRID) [PMID 22658674]; DDAH2 (BioGRID) [PMID 31536960]; DDRGK1 (BioGRID) [PMID 32807901]; DDX24 (BioGRID) [PMID 35864588]; DDX39B (BioGRID) [PMID 32989256]; DDX3X (IntAct/BioGRID) [PMID 15047060, 34445801]; DDX5 (IntAct) [PMID 15047060].
ENO1 interacts with DEDD (BioGRID) [PMID 22658674]; DES (IntAct/BioGRID) [PMID 23414517]; DHFR2 (BioGRID) [PMID 34079125]; DHRS2 (IntAct) [PMID 15047060]; DHX15 (BioGRID) [PMID 22658674]; DHX30 (BioGRID) [PMID 22658674]; DHX8 (BioGRID) [PMID 22658674]; DIAPH3 (BioGRID) [PMID 22658674]; DPH5 (BioGRID) [PMID 22658674]; DUT (BioGRID) [PMID 26344197]; DUX4 (IntAct/BioGRID) [PMID 26816005]; DYRK2 (IntAct) [PMID 32707033]; E2F4 (BioGRID) [PMID 22658674]; EBP (BioGRID) [PMID 22658674]; EDARADD (IntAct) [PMID 27184079]; EED (BioGRID) [PMID 24457600]; EEF1B2 (IntAct/BioGRID) [PMID 15047060, 22658674]; EEF2 (BioGRID) [PMID 26344197]; EFEMP1 (BioGRID) [PMID 22658674]; EFTUD2 (BioGRID) [PMID 28515276]; EGFR (IntAct/BioGRID) [PMID 34591612, 34606626, 34627260]; EIF3B (IntAct) [PMID 15047060]; EIF3C (IntAct) [PMID 15047060]; EIF3D (IntAct) [PMID 15047060]; EIF3E (IntAct) [PMID 15047060].
ENO1 interacts with EIF3I (IntAct) [PMID 15047060]; EIF3K (IntAct) [PMID 15047060]; EIF3M (IntAct) [PMID 15047060]; EIF4A2 (IntAct) [PMID 15047060]; EMC1 (IntAct/BioGRID) [PMID 22119785, 27342126]; EMC2 (BioGRID) [PMID 27342126]; EMC4 (BioGRID) [PMID 27342126]; ENDOD1 (BioGRID) [PMID 22658674]; ENO2 (IntAct/BioGRID) [PMID 26186194, 28514442, 33961781, 35271311]; ENO3 (IntAct/BioGRID) [PMID 22939629, 28514442, 33961781, 35271311]; ERAP1 (BioGRID) [PMID 22658674]; ERG28 (BioGRID) [PMID 22658674]; ESR2 (BioGRID) [PMID 29509190]; EZH2 (BioGRID) [PMID 36517590]; EZR (BioGRID) [PMID 26344197]; FABP5 (BioGRID) [PMID 26344197]; FAF1 (BioGRID) [PMID 28443643]; FAF2 (IntAct/BioGRID) [PMID 22119785]; FAM136A (BioGRID) [PMID 31536960]; FANCA (BioGRID) [PMID 14499622]; FANCD2 (BioGRID) [PMID 31180492]; FARS2 (BioGRID) [PMID 22658674]; FARSB (IntAct) [PMID 15047060]; FAT4 (BioGRID) [PMID 22658674]; FBL (BioGRID) [PMID 22658674].
ENO1 interacts with FBP1 (BioGRID) [PMID 32041737]; FBXO25 (BioGRID) [PMID 20473970]; FBXO34 (BioGRID) [PMID 36285453]; FBXO5 (BioGRID) [PMID 22658674]; FBXO6 (BioGRID) [PMID 22268729]; FBXW7 (BioGRID) [PMID 26097998, 33658012, 34335983]; FDPS (BioGRID) [PMID 35271311]; FEN1 (BioGRID) [PMID 31536960]; FGD5 (BioGRID) [PMID 33762435]; FH (BioGRID) [PMID 26344197]; FHL1 (IntAct/BioGRID) [PMID 23414517]; FKBP1A (BioGRID) [PMID 26344197]; FKBP1B (BioGRID) [PMID 26344197]; FKBP2 (BioGRID) [PMID 26344197]; FKBP7 (BioGRID) [PMID 26344197]; FLNC (IntAct/BioGRID) [PMID 22939629, 23414517]; FN1 (IntAct/BioGRID) [PMID 19738201]; FNDC3A (BioGRID) [PMID 32963011]; FOXO1 (BioGRID) [PMID 36964488]; FUS (BioGRID) [PMID 25192599]; FXR1 (IntAct/BioGRID) [PMID 21653829]; FYN (BioGRID) [PMID 11078745, 14530346]; GABARAP (IntAct) [PMID 20562859]; GABARAPL1 (IntAct) [PMID 20562859]; GABARAPL2 (IntAct) [PMID 20562859].
ENO1 interacts with GAPDH (IntAct/BioGRID) [PMID 15047060, 22939629, 26344197, 27184079]; GATAD1 (BioGRID) [PMID 22658674]; GATD3 (BioGRID) [PMID 31536960]; GCSH (BioGRID) [PMID 31536960]; GIPC3 (BioGRID) [PMID 22658674]; GLIS3 (IntAct/BioGRID) [PMID 23414517]; GLRX5 (BioGRID) [PMID 31536960]; GNAI2 (IntAct) [PMID 15047060]; GOT2 (BioGRID) [PMID 31536960]; GPI (BioGRID) [PMID 26344197]; GPX4 (BioGRID) [PMID 26344197]; GRB2 (IntAct/BioGRID) [PMID 18230642, 18624398]; GRHPR (BioGRID) [PMID 31536960]; GSK3B (BioGRID) [PMID 30711629]; GSTM3 (BioGRID) [PMID 22658674]; GSTP1 (BioGRID) [PMID 31536960]; H2AC21 (IntAct/BioGRID) [PMID 22658674, 30021884]; H2AX (IntAct/BioGRID) [PMID 20000738]; H2BC10 (IntAct/BioGRID) [PMID 15047060, 22658674]; H2BC4 (IntAct/BioGRID) [PMID 15047060, 22658674]; H2BC6 (IntAct/BioGRID) [PMID 15047060, 22658674]; H2BC7 (IntAct/BioGRID) [PMID 15047060, 22658674]; H2BC8 (IntAct/BioGRID) [PMID 15047060, 22658674]; H4C9 (BioGRID) [PMID 22658674]; HDAC1 (BioGRID) [PMID 10403782].
ENO1 interacts with HDAC2 (BioGRID) [PMID 22658674, 30737378]; HDAC4 (BioGRID) [PMID 27684187]; HDAC6 (BioGRID) [PMID 26643866, 35676659]; HDGF (BioGRID) [PMID 22658674]; HDLBP (BioGRID) [PMID 36244648]; HEMGN (BioGRID) [PMID 24740910]; HEXIM1 (BioGRID) [PMID 29845934]; HEY2 (IntAct/BioGRID) [PMID 23414517]; HINT1 (BioGRID) [PMID 26344197, 31536960]; HINT2 (BioGRID) [PMID 31536960]; HK2 (IntAct/BioGRID) [PMID 23414517]; HNRNPA1 (IntAct/BioGRID) [PMID 15047060, 25324306]; HNRNPA2B1 (IntAct) [PMID 15047060]; HNRNPD (IntAct/BioGRID) [PMID 15047060, 22658674]; HNRNPH1 (IntAct) [PMID 15047060]; HNRNPH3 (BioGRID) [PMID 22658674]; HNRNPK (BioGRID) [PMID 31536960]; HNRNPM (BioGRID) [PMID 22658674]; HSD17B10 (BioGRID) [PMID 26344197]; HSDL2 (IntAct/BioGRID) [PMID 30021884]; HSF1 (BioGRID) [PMID 36339263]; HSP90AA1 (IntAct/BioGRID) [PMID 15047060, 31536960]; HSP90AB1 (IntAct/BioGRID) [PMID 15047060, 23414517]; HSP90B1 (BioGRID) [PMID 24981860]; HSPA1A (BioGRID) [PMID 32687490].
ENO1 interacts with HSPA1B (BioGRID) [PMID 32687490]; HSPA7 (BioGRID) [PMID 32687490]; HSPA8 (IntAct/BioGRID) [PMID 15047060, 23414517, 32687490]; HSPA9 (BioGRID) [PMID 22658674]; HSPB2 (IntAct/BioGRID) [PMID 26465331]; HSPD1 (IntAct) [PMID 15047060]; HSPE1 (BioGRID) [PMID 24981860]; HTRA3 (IntAct) [PMID 29477555]; HTT (IntAct) [PMID 17500595, 32814053]; HUWE1 (BioGRID) [PMID 25147182]; IDH2 (BioGRID) [PMID 31536960]; IFI16 (BioGRID) [PMID 31665637]; IFRD2 (BioGRID) [PMID 22658674]; IFT88 (IntAct) [PMID 27173435]; IKZF1 (BioGRID) [PMID 35583604]; IKZF3 (BioGRID) [PMID 35583604]; INPPL1 (BioGRID) [PMID 35271311]; INSIG2 (BioGRID) [PMID 19815544]; IPO4 (BioGRID) [PMID 22658674]; IRF2 (IntAct/BioGRID) [PMID 30833792]; ISG15 (BioGRID) [PMID 16009940, 16815975, 16884686, 33024031]; ISOC2 (BioGRID) [PMID 22658674]; ITGA4 (BioGRID) [PMID 22623428]; ITGB1 (IntAct/BioGRID) [PMID 23414517]; ITPA (BioGRID) [PMID 22939629].
ENO1 interacts with IVNS1ABP (IntAct/BioGRID) [PMID 17996313, 23414517, 23825951]; IWS1 (BioGRID) [PMID 22658674]; JUN (IntAct) [PMID 25609649]; KANK1 (BioGRID) [PMID 22658674]; KAT6A (BioGRID) [PMID 36180891]; KCTD9 (BioGRID) [PMID 36055981]; KDM2A (IntAct/BioGRID) [PMID 23414517]; KIF14 (BioGRID) [PMID 31586073]; KIF1B (BioGRID) [PMID 23414517]; KIF23 (BioGRID) [PMID 22658674]; KLHDC3 (BioGRID) [PMID 22658674]; KNSTRN (BioGRID) [PMID 22658674]; KPNB1 (IntAct) [PMID 15047060]; KRAS (BioGRID) [PMID 27684187]; KRT17 (BioGRID) [PMID 29859926]; L1TD1 (IntAct) [PMID 25702638]; LACTB2 (BioGRID) [PMID 31536960]; LARP7 (BioGRID) [PMID 26725010, 29845934]; LCK (IntAct) [PMID 15047060]; LDHA (BioGRID) [PMID 26344197]; LDHB (BioGRID) [PMID 26344197]; LETMD1 (BioGRID) [PMID 22658674]; LGALS3 (BioGRID) [PMID 31536960]; LIG4 (BioGRID) [PMID 22990118]; LINC01554 (BioGRID) [PMID 30809309].
ENO1 interacts with LMNA (BioGRID) [PMID 22658674]; LONRF3 (IntAct/BioGRID) [PMID 23414517]; LOXL2 (BioGRID) [PMID 31409639]; LRPPRC (IntAct) [PMID 15047060]; LRRC42 (BioGRID) [PMID 22658674]; LRRK2 (IntAct/BioGRID) [PMID 31046837]; LUC7L3 (BioGRID) [PMID 22658674]; LUCAT1 (BioGRID) [PMID 30690837]; M6PR (BioGRID) [PMID 22658674]; MAGEL2 (BioGRID) [PMID 34265304]; MAP1B (BioGRID) [PMID 35777956]; MAP1LC3B (IntAct) [PMID 20562859]; MAP2K5 (BioGRID) [PMID 15805119]; MAP3K7 (IntAct) [PMID 14743216]; MAPK13 (IntAct) [PMID 19135240]; MAPT (IntAct) [PMID 26269332, 35063084]; MBNL2 (BioGRID) [PMID 22658674]; MCM2 (BioGRID) [PMID 25963833]; MCM5 (BioGRID) [PMID 25963833]; MCPH1 (BioGRID) [PMID 29150431]; MDC1 (BioGRID) [PMID 22990118]; MED13 (IntAct/BioGRID) [PMID 23414517]; MED29 (BioGRID) [PMID 22658674]; MEPCE (BioGRID) [PMID 29845934]; METTL14 (IntAct/BioGRID) [PMID 29507755].
ENO1 interacts with MICALL2 (BioGRID) [PMID 36307841]; MIF (BioGRID) [PMID 26344197]; MME (IntAct) [PMID 15047060]; MMGT1 (BioGRID) [PMID 27342126]; MOB3C (BioGRID) [PMID 37536630]; MORC4 (BioGRID) [PMID 22658674]; MPDZ (BioGRID) [PMID 22658674]; MPHOSPH8 (BioGRID) [PMID 22658674]; MPST (BioGRID) [PMID 31536960]; MRPL37 (BioGRID) [PMID 22658674]; MSN (BioGRID) [PMID 26344197]; MT3 (BioGRID) [PMID 35503771]; MTDH (BioGRID) [PMID 22199357]; MTFR1 (BioGRID) [PMID 22658674]; MVK (BioGRID) [PMID 22658674]; MYC (BioGRID) [PMID 29467282, 35013218, 36424410]; MYCN (BioGRID) [PMID 35013218]; MYL12A (IntAct) [PMID 15047060]; MYL6 (IntAct) [PMID 15047060]; MYO18A (BioGRID) [PMID 22658674]; MYO1E (BioGRID) [PMID 22658674]; MYO6 (BioGRID) [PMID 22658674]; MYOC (BioGRID/HPRD) [PMID 16289162]; NAA40 (BioGRID) [PMID 33916271]; NAB1 (BioGRID) [PMID 22658674].
ENO1 interacts with NAP1L4 (BioGRID) [PMID 22658674]; NAXD (BioGRID) [PMID 22658674]; NCAPD3 (BioGRID) [PMID 22658674]; NCL (IntAct) [PMID 15047060]; NCOR1 (IntAct/BioGRID) [PMID 23414517]; NDN (IntAct/BioGRID) [PMID 32529326]; NDUFAB1 (BioGRID) [PMID 31536960]; NEDD4 (IntAct/BioGRID) [PMID 24981860]; NEK4 (IntAct/BioGRID) [PMID 25798074]; NENF (BioGRID) [PMID 31536960]; NFATC3 (BioGRID) [PMID 22658674]; NFKB1 (IntAct) [PMID 25609649]; NIPSNAP1 (BioGRID) [PMID 22658674]; NIT2 (BioGRID) [PMID 26344197]; NLRP7 (BioGRID) [PMID 33838681]; NME2 (BioGRID) [PMID 26344197]; NOP56 (BioGRID) [PMID 22658674]; NOS2 (BioGRID) [PMID 31536960]; NPLOC4 (BioGRID) [PMID 22658674]; NPM1 (IntAct/BioGRID) [PMID 15047060, 23402259]; NR2C2 (BioGRID) [PMID 30463901]; NSD2 (BioGRID) [PMID 31248990]; NTN4 (BioGRID) [PMID 22658674]; NTRK1 (BioGRID) [PMID 25921289]; NUDC (BioGRID) [PMID 22658674].
ENO1 interacts with NUMA1 (BioGRID) [PMID 22658674]; NUP205 (BioGRID) [PMID 22658674]; OBSL1 (BioGRID) [PMID 24711643]; OGDH (BioGRID) [PMID 22658674]; OGT (BioGRID) [PMID 32994395]; OSBPL3 (BioGRID) [PMID 22658674]; OTUB1 (IntAct) [PMID 26752685]; P4HB (IntAct/BioGRID) [PMID 23414517, 26344197]; PAF1 (IntAct/BioGRID) [PMID 23414517]; PAGE4 (BioGRID) [PMID 32698014]; PARK7 (BioGRID) [PMID 26344197, 31536960, 35831314]; PCDH7 (BioGRID) [PMID 36762613]; PCMT1 (BioGRID) [PMID 26344197]; PCNA (IntAct/BioGRID) [PMID 20849852]; PDCD6IP (BioGRID) [PMID 26344197]; PDE4B (BioGRID) [PMID 34039624]; PDE4DIP (IntAct) [PMID 21569246]; PDIA3 (BioGRID) [PMID 24981860]; PDP1 (BioGRID) [PMID 31536960]; PDPR (BioGRID) [PMID 22658674]; PEF1 (BioGRID) [PMID 26344197]; PER2 (BioGRID) [PMID 35122331]; PFN1 (BioGRID) [PMID 24981860]; PGAM1 (BioGRID) [PMID 26344197]; PGK1 (BioGRID) [PMID 22939629, 26344197].
ENO1 interacts with PGK2 (BioGRID) [PMID 26344197]; PGM1 (BioGRID) [PMID 26344197]; PGR (IntAct) [PMID 33846359]; PHB1 (IntAct/BioGRID) [PMID 15047060, 27025967]; PIH1D1 (BioGRID) [PMID 28515276]; PINK1 (BioGRID) [PMID 31300519]; PITPNB (BioGRID) [PMID 22658674]; PLEKHA4 (BioGRID) [PMID 31091453]; PLG (BioGRID/HPRD) [PMID 11169399]; PMP2 (BioGRID) [PMID 26344197]; PMPCB (BioGRID) [PMID 22658674]; PNP (BioGRID) [PMID 22658674]; POFUT1 (BioGRID) [PMID 22658674]; POGZ (BioGRID) [PMID 22658674]; POLA1 (BioGRID) [PMID 22658674]; POLE3 (BioGRID) [PMID 22658674]; POLR1A (BioGRID) [PMID 22658674]; PPA2 (BioGRID) [PMID 31536960]; PPFIBP1 (BioGRID) [PMID 22658674]; PPIA (BioGRID) [PMID 22939629, 25678563]; PPIB (BioGRID) [PMID 26344197]; PPP2R5E (IntAct/BioGRID) [PMID 23414517]; PPP5C (BioGRID) [PMID 22658674]; PPT1 (BioGRID) [PMID 26217791]; PRDX4 (BioGRID) [PMID 22658674].
ENO1 interacts with PRDX5 (BioGRID) [PMID 31536960]; PRDX6 (BioGRID) [PMID 31536960]; PRKN (IntAct/BioGRID) [PMID 25959826, 32929329, 35256949, 35509820]; PRMT1 (BioGRID) [PMID 34728620]; PRNP (BioGRID) [PMID 36543142]; PRPF19 (BioGRID) [PMID 22658674]; PRPF8 (BioGRID) [PMID 28515276]; PRPH (BioGRID) [PMID 34079125]; PSMA3 (BioGRID) [PMID 22079093]; PSMD14 (BioGRID) [PMID 30745168]; PTMA (BioGRID) [PMID 24981860]; PTPN9 (BioGRID) [PMID 22658674]; PUS7 (BioGRID) [PMID 26344197]; PXN (BIND) [PMID 15163412]; QRICH1 (BioGRID) [PMID 22658674]; RAB11FIP5 (BioGRID) [PMID 31536960]; RAB34 (BioGRID) [PMID 22658674]; RACK1 (IntAct) [PMID 15047060]; RAD52 (IntAct/BioGRID) [PMID 19338310]; RAF1 (IntAct/BioGRID) [PMID 36244648, 37045861]; RAN (IntAct) [PMID 15047060]; RANBP9 (BioGRID) [PMID 34383978]; RAPGEF6 (BioGRID) [PMID 22658674]; RARA (BioGRID) [PMID 23402259]; RBM25 (BioGRID) [PMID 22658674].
ENO1 interacts with RBM39 (BioGRID) [PMID 28302793]; RBMS2 (BioGRID) [PMID 22658674]; RBX1 (BioGRID) [PMID 30349055]; RCC1 (BioGRID) [PMID 22658674]; RCN1 (BioGRID) [PMID 26344197]; RDX (BioGRID) [PMID 26344197]; RECQL4 (BioGRID) [PMID 29229926]; RHOF (BioGRID) [PMID 22658674]; RIOK1 (BioGRID) [PMID 21081503]; RIPK2 (IntAct) [PMID 14743216]; RNF10 (BioGRID) [PMID 22658674]; RNF38 (BioGRID) [PMID 35568845]; RNF4 (BioGRID) [PMID 29180619]; RNF8 (BioGRID) [PMID 35831895]; RPL11 (IntAct) [PMID 15047060]; RPL12 (IntAct) [PMID 26184334]; RPL18 (IntAct) [PMID 15047060]; RPL22 (IntAct) [PMID 15047060, 26184334]; RPL7 (IntAct) [PMID 15047060]; RPL7A (IntAct) [PMID 15047060]; RPLP0 (IntAct) [PMID 15047060]; RPLP1 (IntAct) [PMID 15047060]; RPS10 (IntAct) [PMID 15047060]; RPS12 (IntAct) [PMID 15047060]; RPS13 (IntAct) [PMID 15047060].
ENO1 interacts with RPS14 (IntAct) [PMID 26184334]; RPS18 (IntAct) [PMID 15047060, 26184334]; RPS19 (IntAct) [PMID 15047060]; RPS24 (IntAct) [PMID 15047060]; RPS3A (IntAct) [PMID 15047060]; RPS4X (IntAct) [PMID 15047060]; RPS7 (IntAct) [PMID 15047060]; RPS8 (IntAct) [PMID 15047060]; RPS9 (IntAct) [PMID 15047060]; RPSA (IntAct) [PMID 15047060]; RPTOR (BioGRID) [PMID 25940091]; RXFP3 (IntAct/BioGRID) [PMID 28298427]; SCAF8 (BioGRID) [PMID 22658674]; SCARA3 (BioGRID) [PMID 22658674]; SENP2 (BioGRID) [PMID 29969578]; SERPING1 (BioGRID) [PMID 21988832]; SET (IntAct/BioGRID) [PMID 23414517]; SF3A1 (BioGRID) [PMID 22658674]; SGCG (IntAct/BioGRID) [PMID 23414517]; SH3KBP1 (BioGRID) [PMID 22658674]; SLC25A1 (BioGRID) [PMID 27684187]; SLC25A39 (BioGRID) [PMID 22658674]; SLC9A1 (BioGRID) [PMID 27751915]; SMARCE1 (BioGRID) [PMID 22658674]; SMC3 (BioGRID) [PMID 31010829].
ENO1 interacts with SNAPC3 (IntAct/BioGRID) [PMID 23414517]; SNORA6 (BioGRID) [PMID 22658674]; SNRNP25 (BioGRID) [PMID 22658674]; SNX1 (IntAct/BioGRID) [PMID 30021884]; SOD1 (BioGRID) [PMID 24981860, 26344197, 31536960]; SOX2 (BioGRID) [PMID 34732716]; SPOP (BioGRID) [PMID 32905556]; SPRTN (BioGRID) [PMID 33567341]; SRC (BioGRID) [PMID 11078745, 15456896, 16609991, 17525734]; SRI (BioGRID) [PMID 26344197]; SRSF7 (BioGRID) [PMID 22658674]; SSRP1 (IntAct) [PMID 15047060]; STAU1 (BioGRID) [PMID 23125841]; STK10 (BioGRID) [PMID 22658674]; STRIP1 (BioGRID) [PMID 22658674]; STUB1 (BioGRID) [PMID 22658674]; STX2 (BioGRID) [PMID 22658674]; STX6 (BioGRID) [PMID 22658674]; SUMO2 (BioGRID) [PMID 19394292]; SUMO3 (BioGRID) [PMID 22658674]; SUPT5H (BioGRID) [PMID 22658674]; SYT12 (BioGRID) [PMID 22658674]; SZRD1 (BioGRID) [PMID 22658674]; TAF15 (BioGRID) [PMID 29884807]; TAGLN (BioGRID) [PMID 26344197].
ENO1 interacts with TAGLN2 (BioGRID) [PMID 26344197]; TAGLN3 (BioGRID) [PMID 26344197]; TALDO1 (BioGRID) [PMID 26344197]; TARDBP (BioGRID) [PMID 29715546]; TBCA (BioGRID) [PMID 31536960]; TCAP (IntAct/BioGRID) [PMID 23414517]; TEAD1 (IntAct/BioGRID) [PMID 23414517]; TENT5C (BioGRID) [PMID 32963011]; TERT (BioGRID) [PMID 23741361]; TET2 (BioGRID) [PMID 29735542]; TFCP2 (BioGRID) [PMID 31501420]; THOC7 (BioGRID) [PMID 22658674]; THRA (BioGRID) [PMID 22658674]; TKT (BioGRID) [PMID 26344197, 31536960]; TMCC3 (BioGRID) [PMID 35271311]; TNPO1 (IntAct) [PMID 15047060]; TNS3 (BioGRID) [PMID 22658674]; TOMM40L (BioGRID) [PMID 22658674]; TP53BP1 (BioGRID) [PMID 22658674]; TPI1 (BioGRID) [PMID 22939629, 24981860, 26344197, 31536960]; TRAPPC2 (IntAct/BioGRID) [PMID 11134351, 23414517]; TRAPPC2B (BioGRID) [PMID 11134351, 23414517]; TRIM14 (BioGRID) [PMID 29053956]; TRIM25 (IntAct/BioGRID) [PMID 22810585, 23853584, 29117863]; TRIM26 (BioGRID) [PMID 33869196].
ENO1 interacts with TRIM37 (BioGRID) [PMID 33194618]; TRIM44 (BioGRID) [PMID 30922374]; TRIM65 (BioGRID) [PMID 33146694]; TRIM67 (BioGRID) [PMID 36215168]; TSG101 (IntAct) [PMID 19549727]; TTN (IntAct/BioGRID) [PMID 23414517]; TUBA1A (IntAct/BioGRID) [PMID 11444863, 15047060]; TUBA4A (BioGRID) [PMID 34079125]; TUBB (IntAct) [PMID 15047060]; TXLNG (BioGRID) [PMID 22658674]; TXN (BioGRID) [PMID 26344197]; TXNDC11 (BioGRID) [PMID 22658674]; TXNDC12 (BioGRID) [PMID 31536960]; TXNDC16 (IntAct/BioGRID) [PMID 22119785]; UBAP1 (BioGRID) [PMID 22658674]; UBB (IntAct) [PMID 15047060]; UBE2M (BioGRID) [PMID 28581483]; UBE3A (BioGRID) [PMID 31329371]; UBQLN2 (BioGRID) [PMID 30442662]; UBR5 (BioGRID) [PMID 32867711]; UCHL1 (BioGRID) [PMID 31536960, 32120844]; UCHL3 (BioGRID) [PMID 26344197, 30559450]; UFL1 (BioGRID) [PMID 32807901]; UPF2 (BioGRID) [PMID 15231747]; USP10 (BioGRID) [PMID 31511647].
ENO1 interacts with USP11 (BioGRID) [PMID 33567341, 36490346]; VCAM1 (IntAct/BioGRID) [PMID 19738201, 22623428]; VCP (BioGRID) [PMID 35562734]; VDAC1 (IntAct) [PMID 15047060]; VDAC2 (IntAct) [PMID 15047060]; VDAC3 (IntAct) [PMID 15047060]; VIM (IntAct) [PMID 15047060]; VIRMA (BioGRID) [PMID 29507755]; VPS26B (BioGRID) [PMID 22658674]; VPS35 (BioGRID) [PMID 22658674]; WBP2 (BioGRID) [PMID 29497031]; WDR1 (BioGRID) [PMID 26344197]; WDR5 (BioGRID) [PMID 33022573]; WDR81 (BioGRID) [PMID 22658674]; WWOX (BioGRID) [PMID 24550385]; WWP2 (BioGRID) [PMID 25071155]; XPO7 (BioGRID) [PMID 22658674]; XRCC6 (BioGRID) [PMID 22658674]; XRN2 (BioGRID) [PMID 22658674]; YAP1 (BioGRID) [PMID 22658674, 30472188, 31501420]; YARS1 (BioGRID) [PMID 22658674]; YBX1 (IntAct) [PMID 15047060]; YWHAB (BioGRID) [PMID 31536960]; YWHAE (IntAct) [PMID 26184334]; YWHAQ (BioGRID) [PMID 15161933].
ENO1 interacts with YWHAZ (IntAct/BioGRID/HPRD) [PMID 15161933, 15324660, 22658674, 23414517, 31536960]; ZBTB18 (IntAct) [PMID 35800763]; ZBTB44 (IntAct/BioGRID) [PMID 23414517]; ZC3H18 (BioGRID) [PMID 29298432]; ZC3H7A (BioGRID) [PMID 30995489]; ZFP36L2 (BioGRID) [PMID 29449217]; ZNF16 (IntAct) [PMID 21874239]; ZNF598 (BioGRID) [PMID 28685749]; ZNFX1 (BioGRID) [PMID 22658674]; ZP2 (IntAct) [PMID 23355646]; ZP3 (IntAct) [PMID 23355646]; ZP4 (IntAct) [PMID 23355646]; ZRANB1 (BioGRID) [PMID 35944360].